# polyubiquitin modification-dependent protein binding

Organism: Macaca mulatta
Source: Gene Ontology annotations
Aspect: molecular function
Evidence codes: IBA biological aspect of ancestor; IEA electronic annotation

Binding to a protein upon poly-ubiquitination of the target protein.

Genes annotated directly (3):
- DZIP3 (DAZ interacting zinc finger protein 3): enables, IEA; IBA
- BAG6 (BAG cochaperone 6): enables, IEA; IBA
- RAD23B (RAD23 homolog B, nucleotide excision repair protein): enables, IEA; IBA

Genes annotated directly: enables, IEA (18):
- RAD18 (RAD18 E3 ubiquitin protein ligase)
- ZFAND2B (zinc finger AN1-type containing 2B)
- BABAM2 (BRISC and BRCA1 A complex member 2)
- UBAC1 (UBA domain containing 1)
- AGL (amylo-alpha-1, 6-glucosidase, 4-alpha-glucanotransferase)
- EPS15 (epidermal growth factor receptor pathway substrate 15)
- OPTN (optineurin)
- TNIP2 (TNFAIP3 interacting protein 2)
- SHARPIN (SHANK associated RH domain interactor)
- IKBKG (inhibitor of nuclear factor kappa B kinase regulatory subunit gamma)
- BRCC3 (BRCA1/BRCA2-containing complex subunit 3)
- TNIP3 (TNFAIP3 interacting protein 3)
- VCP (valosin containing protein)
- HDAC6 (histone deacetylase 6)
- UBXN1 (UBX domain protein 1)
- TOM1 (target of myb1 membrane trafficking protein)
- UBQLN1 (ubiquilin 1)
- ZRANB1 (zinc finger RANBP2-type containing 1)

Genes annotated directly: enables, IBA; IEA (4):
UBQLN4, RAD23A, ABRAXAS2, ABRAXAS1

Genes annotated directly: enables, IBA (9):
- F6TSW2
- F6ZTM6
- NPLOC4 (NPL4 homolog, ubiquitin recognition factor)
- PSMD4 (proteasome 26S subunit ubiquitin receptor, non-ATPase 4)
- UBL7 (ubiquitin like 7)
- UBQLN2 (ubiquilin 2)
- UBQLN3 (ubiquilin 3)
- UFD1 (ubiquitin recognition factor in ER associated degradation 1)
- ZFAND6 (zinc finger AN1-type containing 6)

Further genes annotated to more specific terms (19):
- SQSTM1 (sequestosome 1)
- ZBTB1 (zinc finger and BTB domain containing 1)
- PRPF8 (pre-mRNA processing factor 8)
- SPRTN (SprT-like N-terminal domain)
- FAAP20 (FA core complex associated protein 20)
- ATRIP (ATR interacting protein)
- WDR81 (WD repeat domain 81)
- IKBKE (inhibitor of nuclear factor kappa B kinase subunit epsilon)
- RNF169 (ring finger protein 169)
- TAB3 (TGF-beta activated kinase 1 (MAP3K7) binding protein 3)
- MINDY2 (MINDY lysine 48 deubiquitinase 2)
- TAB2 (TGF-beta activated kinase 1 (MAP3K7) binding protein 2)
- MINDY1 (MINDY lysine 48 deubiquitinase 1)
- UIMC1 (ubiquitin interaction motif containing 1)
- OTUD7B (OTU deubiquitinase 7B)
- RNF168 (ring finger protein 168)
- ZRANB3 (zinc finger RANBP2-type containing 3)
- RNF31 (ring finger protein 31)
- ASCC2 (activating signal cointegrator 1 complex subunit 2)

Identifier: GO:0031593
Parent terms: is a modification-dependent protein binding
Child terms with annotated genes: K48-linked polyubiquitin modification-dependent protein binding (9); K63-linked polyubiquitin modification-dependent protein binding (21); K11-linked polyubiquitin modification-dependent protein binding (1); K6-linked polyubiquitin modification-dependent protein binding (2)
